Organism: Caenorhabditis elegans
Source: Alliance of Genome Resources curated wild-type expression

Genes expressed here (5):
- ztf-6 (Zinc finger protein ztf-6): (L1 larva Ce, in situ reporter) PMID:29301976; (L2 larva Ce, in situ reporter) PMID:29301976
- lin-39 (Homeobox protein lin-39): (Nematoda Life Stage, in situ reporter) PMID:18981268
- ceh-13 (Homeobox protein ceh-13): (Nematoda Life Stage, in situ reporter) PMID:18981268
- lin-17 (Frizzled-4): (Nematoda Life Stage, in situ reporter) PMID:22022276
- nhr-25 (Nuclear hormone receptor family member nhr-25): (Nematoda Life Stage, in situ reporter) PMID:19654209

Further genes annotated to more specific terms (24):
- cdh-3 (Cadherin-3)
- peb-1 (FLYWCH-type zinc finger-containing protein peb-1)
- nhr-168 (Nuclear Hormone Receptor family)
- ceh-16 (Homeobox protein engrailed-like ceh-16)
- cye-1 (G1/S-specific cyclin-E)
- plx-1 (Sema domain-containing protein)
- rnt-1 (Runt-related transcription factor rnt-1)
- pal-1 (Homeobox protein pal-1)
- cam-1 (Tyrosine-protein kinase receptor cam-1)
- scc-1 (Sister chromatid cohesion protein 1)
- hbl-1 (C2H2-type domain-containing protein;Hunchback-like protein)
- vab-1 (Ephrin receptor 1)
- lin-14 (Protein lin-14)
- pax-3 (Paired box protein 3 homolog)
- kcnl-2 (Calmodulin-binding domain-containing protein)
- dpy-19 (C-mannosyltransferase dpy-19)
- cki-1 (Cyclin-dependent kinase inhibitor 1)
- lin-22 (Helix-loop-helix protein lin-22)
- pry-1 (Axin-like protein pry-1)
- sox-2 (HMG box domain-containing protein;Transcription factor sox-2)
- egl-18 (Putative transcription factor egl-18)
- cnx-1 (Calnexin)
- ceh-20 (Homeobox protein ceh-20)
- daf-3 (Smad protein daf-3)

Structure: V cell
Ventrolateral ectoblast of the body that gives rise to neurons, hypodermis and seam cells.
Identifier: WBbt:0008597
Parent terms: is a blast cell
Child terms with annotated genes: V6R (21); V6L (20); V5R (21); V5L (22); V4R (21); V4L (21); V3R (20); V3L (21); V2R (18); V2L (18); V1R (18); V1L (19)
